GO term: inhibition of non-skeletal tissue mineralization
Species: Canis lupus familiaris
Database: Gene Ontology annotations
Description: A homeostatic process involved in the maintenance of non-mineral tissue, by preventing mineralization of non-skeletal tissue.
Identifier: GO:0140928
Parent terms: is a tissue homeostasis
Aspect: biological process
Evidence codes: IEA electronic annotation

Genes annotated directly (1):
- ALPL (alkaline phosphatase, biomineralization associated): involved in, IEA
